GAA codon-amino acid adaptor activity
Candida parapsilosis CDC317, Gene Ontology annotations

A triplet codon-amino acid adaptor activity that recognizes a GAA codon.

Identifier: GO:0033459
Parent terms: is a triplet codon-amino acid adaptor activity
Aspect: molecular function
Evidence codes: ISM sequence model

Genes annotated directly (5):
- tE(UUC)3: enables, ISM PMID:9023104
- tE(UUC)1: enables, ISM PMID:9023104
- tE(UUC)4: enables, ISM PMID:9023104
- tE(UUC)5mt: enables, ISM PMID:9023104
- tE(UUC)2: enables, ISM PMID:9023104
